Organism: Rattus norvegicus
Source: Gene Ontology annotations
Aspect: biological process
Evidence codes: IBA biological aspect of ancestor; IDA direct assay; IEA electronic annotation; IEP expression pattern; IMP mutant phenotype; ISO sequence orthology; ISS sequence or structural similarity

Genes annotated directly (32):
- Traf6 (TNF receptor associated factor 6): involved in, IMP PMID:15890643
- Il31ra (interleukin 31 receptor A): involved in, IBA; IEA; ISO
- Edar (ectodysplasin-A receptor): involved in, IBA; IEA; ISO
- Ccr2 (C-C motif chemokine receptor 2): acts upstream of or within, ISO | involved in, IMP PMID:16174730
- Il2rb (interleukin 2 receptor subunit beta): acts upstream of or within, ISO | involved in, IEP PMID:1889461
- Jak1 (Janus kinase 1): acts upstream of or within, ISO | involved in, IEA; ISO
- Duox2 (dual oxidase 2): involved in, ISS; ISO
- Kras (KRAS proto-oncogene, GTPase): involved in, IMP PMID:14576830
- Ccl2 (C-C motif chemokine ligand 2): involved in, IMP PMID:16174730; ISO
- Inhba (inhibin subunit beta A): involved in, IEP PMID:14993131
- Duox1 (dual oxidase 1): involved in, ISS; ISO
- Il1rl2 (interleukin 1 receptor-like 2): acts upstream of or within, ISO | involved in, IEA
- Jak3 (Janus kinase 3): acts upstream of or within, ISO | involved in, IDA PMID:7518451; IBA; IEA
- Numbl (NUMB-like, endocytic adaptor protein): involved in, ISS; IEA; ISO
- Cish (cytokine inducible SH2-containing protein): involved in, IEP PMID:10579313; IBA
- Il6st (interleukin 6 cytokine family signal transducer): acts upstream of or within, ISO | involved in, ISS (part of plasma membrane signaling receptor complex); IBA; ISO
- Irak4 (interleukin-1 receptor-associated kinase 4): acts upstream of or within, ISO | involved in, IMP PMID:15890643; IBA; IEA
- Jak2 (Janus kinase 2): involved in, ISS; IBA; IEA; ISO
- Crlf1 (cytokine receptor-like factor 1): involved in, IBA; IEA; ISO
- Il10rb (interleukin 10 receptor subunit beta): involved in, IBA; IEA
- Il5 (interleukin 5): involved in, IMP PMID:10867506; IDA PMID:11335106; IEA
- Stat6 (signal transducer and activator of transcription 6): involved in, IMP PMID:18362439; IBA; ISO
- Tnfrsf1a (TNF receptor superfamily member 1A): acts upstream of or within, ISO | involved in, ISS
- Myd88 (MYD88, innate immune signal transduction adaptor): involved in, IMP PMID:15890643; IEA
- Cntfr (ciliary neurotrophic factor receptor): involved in, ISS (part of CNTFR-CLCF1 complex); ISO
- Lifr (LIF receptor subunit alpha): acts upstream of or within, ISO | involved in, ISS (part of plasma membrane signaling receptor complex); IBA; ISO
- Pf4 (platelet factor 4): involved in, ISS; ISO
- Fer (FER tyrosine kinase): involved in, ISS; IEA; ISO
- Irak1 (interleukin-1 receptor-associated kinase 1): acts upstream of or within, ISO | involved in, IMP PMID:15890643
- Ereg (epiregulin): involved in, ISS; IEA; ISO
- Kit (KIT proto-oncogene receptor tyrosine kinase): acts upstream of or within, ISO | involved in, ISO
- Ifnar1 (interferon alpha and beta receptor subunit 1): involved in, IMP PMID:27999109

Genes annotated directly: involved in, IBA; ISO (5):
Flt3, Il1a, Il1b, Osmr, Socs5

Genes annotated directly: involved in, IBA (29):
Csf3r, ENSRNOG00000067708, ENSRNOG00000069029, F3, Ghr, Ifngr1, Ifngr2, Ifnlr1, Il10ra, Il12rb1, Il12rb2, Il13ra2, Il18, Il1f10, Il22ra1, Il22ra2, Il23r, Il36a, Il36g, Lepr, Lilrb2, Lilrb3, Lilrc2, LOC134485274, P3r3urf,
Prlr, Socs2, Socs3, Tnfrsf19

Genes annotated directly: involved in, ISO (19):
Clcf1, Crlf2, Eda2r, Edn2, Gh1, Ifnb1, Ifnk, Il31, Il6, Il6r, Il7, Irs1, Pik3r1, Ptpn11, Rela, Slc1a1, Tnfsf11, Traf3ip2, Tslp

Genes annotated directly: involved in, IEA (10):
Cd44, Csf2rb, Ebi3, Fzd4, Il12b, Il17rb, Il1r2, Il1rapl2, Il21r, Traf5

Genes annotated directly: acts upstream of or within, ISO (15):
- Bad (BCL2-associated agonist of cell death)
- Cx3cr1 (C-X3-C motif chemokine receptor 1)
- Cx3cl1 (C-X3-C motif chemokine ligand 1)
- Fbxo21 (F-box protein 21)
- Il20ra (interleukin 20 receptor subunit alpha)
- Sh2b2 (SH2B adaptor protein 2)
- Cnot9 (CCR4-NOT transcription complex subunit 9)
- Stat4 (signal transducer and activator of transcription 4)
- Stat1 (signal transducer and activator of transcription 1)
- Fkbp1a (FKBP prolyl isomerase 1A)
- Klf6 (KLF transcription factor 6)
- Il1r1 (interleukin 1 receptor type 1)
- Zc3h15 (zinc finger CCCH-type containing 15)
- Fosl1 (FOS like 1, AP-1 transcription factor subunit)
- Il3 (interleukin 3)

Genes annotated directly: involved in, IEA; ISO (7):
Irf5, Eda, Grem2, Irak3, Nfkbiz, Csf1r, Stat3

Genes annotated directly: acts upstream of or within, ISO | involved in, IBA (7):
Il11ra1, Il1rap, Il3ra, Pirb, Socs1, Stat5a, Stat5b

Further genes annotated to more specific terms (243):
Appl1 Ceacam1 Ccl5 Epo Oasl Il19 Il13ra1 Irf1 Pik3ca Ccl7 Il12a Tp53 Gpr25 Mrgprx1 Oas1a Tut4 Src Ackr4 Tnfrsf11a Il23a Il34 Epg5 Bbs2 Nfkb1 Cd74
Ikbkb Mir301a Cib1 Txndc17 Il9r Cxcl12 Gpr75 Xcl1 Slc27a1 Ccl6 Appl2 Oas3 Cxcr1 Gpr35 Ilk Il4r Srsf1 Oas1d Ifi27 Cxcl13 Cxcl10 Ccr3 Smad4 Oas1i Epor
Ptk2b Ifna4 Cr2 Mas1 Csf2ra Tollip Ifitm3 LOC120103158 Arrb2 Plcb1 Mcemp1 Il33 Sh2b3 Mapk3 Tnfrsf4 Mrgprx2 Lilrb4 Krt8 Dab2ip Xcr1 Il2ra Hax1 Syk Irak2 Cxcr5
Tmsb4x Ccl19 Chuk Cd4 Adipor2 Map3k7 Il11 Hcls1 Ifitm1 Ugcg Ccrl2 Traf3 Ccl21 Tff2 Il2rg Aim2 Gab1 Il1rl1 Ikbke Ccr4 Csf1 Il17f Ccr9 Spi1 Ifnar2
Cxcr3 Tyk2 Il13 Lims1 Rps6ka4 Mir146a Cxcl11 Prl Il15ra Trex1 Il17rc Oxsr1 Tnfrsf18 Adam17 Rbm15 Il20rb Plvap Stk39 Ackr2 Tradd Muc19 Il18r1 Il4 Foxo3 Oas2
Lyn Csf2 Cxcr2 Dok1 Il2 Thpol1 Cntf Jagn1 Csf3 Osm Traf1 Yap1 Cxcl17 Stat2 Nr2c2 Ifng Tnfsf18 Notch1 Tnf Ccl4 Egr1 Pycard Krt18 Ccr7 Eif5a
Arhgef2 Sin3a Il15 Adipor1 Tnfrsf1b Il18rap Il17ra LOC120103159 Mir34a Ctf1 Ifna4l1 Nsmaf Ifna5 Hdac4 Rps6ka5 Card14 Ccl1 Gnai1 Wnk1 Il17re Cxcr6 St18 Cxcr4 Ifna1 Ccr5
Mapk1 Ccl24 Fcer1g Il17a Snx29 Tnfrsf13c Adipoq Ccr8 Cd300lf Actn4 Akt1 Nfkbia Ifne Mapk14 Mx1 Ccr10 Ackr1 Rraga Cebpa Ackr3 Il27ra Traf2 Mpl Ccr6 Tifa
Irf7 Cxcl6 Cd70 Il17rd Pdgfb Birc2 Mkks Ctr9 Usp25 Prkaa2 Umod Ccl3 Irf3 Lep Oas1b Il7r Entrep1 Cxcl9 Foxc1 Ccr1l1 Commd7 Trem2 Gpr108 Csnk2b Ccl11
Il9 Oas1h Oasl2 Acsl1 Bbs4 Raf1 Trim65 Sirt1 Ifih1 Tnfsf13b Il5ra Ciita Ccl12 Fas Wbp1l Ccr1 Il10 Tnip2

GO term: cytokine-mediated signaling pathway
The series of molecular signals initiated by the binding of a cytokine to a receptor on the surface of a cell, and ending with the regulation of a downstream cellular process, e.g. transcription.
Identifier: GO:0019221
Synonyms: cytokine and chemokine mediated signaling pathway; cytokine mediated signalling pathway
Parent terms: is a cell surface receptor signaling pathway; part of cellular response to cytokine stimulus
Child terms with annotated genes: tumor necrosis factor-mediated signaling pathway (57); leptin-mediated signaling pathway (9); adiponectin-activated signaling pathway (9); interleukin-18-mediated signaling pathway (6); macrophage migration inhibitory factor signaling pathway (1); interleukin-12-mediated signaling pathway (9); interleukin-15-mediated signaling pathway (10); interleukin-4-mediated signaling pathway (6); interleukin-13-mediated signaling pathway (7); interleukin-5-mediated signaling pathway (6); Kit signaling pathway (3); interleukin-2-mediated signaling pathway (8); interleukin-7-mediated signaling pathway (8); interleukin-8-mediated signaling pathway (5); interleukin-9-mediated signaling pathway (9); macrophage colony-stimulating factor signaling pathway (3); interleukin-11-mediated signaling pathway (7); interleukin-23-mediated signaling pathway (8); interleukin-3-mediated signaling pathway (7); granulocyte-macrophage colony-stimulating factor signaling pathway (4); granulocyte colony-stimulating factor signaling pathway (6); prolactin signaling pathway (4); erythropoietin-mediated signaling pathway (5); oncostatin-M-mediated signaling pathway (8); interleukin-33-mediated signaling pathway (8); interleukin-17A-mediated signaling pathway (6); interleukin-34-mediated signaling pathway (3); chemokine-mediated signaling pathway (71); interleukin-6-mediated signaling pathway (15); interleukin-27-mediated signaling pathway (14); ciliary neurotrophic factor-mediated signaling pathway (8); interleukin-1-mediated signaling pathway (22); interleukin-17-mediated signaling pathway (14); interleukin-10-mediated signaling pathway (7); interleukin-19-mediated signaling pathway (5); interleukin-22-mediated signaling pathway (2); interferon-mediated signaling pathway (47)
